# PMC6126969-NIHMS979612-supplement-7.xlsx-Tab 3 TurboID 1Hr ERM proteome-Gene Name ETV5

Organism: Homo sapiens
Source: Enrichr library Rummagene transcription factors
Set type: gene sets mined from supplementary tables of open-access papers
Resource: https://rummagene.com/

Genes (1143):
AAAS, AATF, ABCD3, ABHD11, ABHD12, ABHD18, ABHD6, ACBD3, ACBD5, ACIN1, ACOT1, ACOT2, ACOT4, ACSL3, ACSL4, ACTR10, ACVR1B, ADAM10, ADAM15, ADAM17, ADAM9, ADAMTS1, ADCY6, ADNP, AGPAT3,
AHCTF1, AKAP1, ALAS1, ALDH3A2, ALDH4A1, ALG9, ALKBH3, AMFR, ANGEL1, ANKLE2, ANKRD13C, ANKRD40, ANKRD46, ANO10, ANO6, ANTXR1, APBB2, APLP2, APOL1, APOL2, APP, ARCN1, ARFGAP1, ARFGAP2, ARFGAP3,
ARFIP1, ARFIP2, ARHGAP1, ARHGEF4, ARID3B, ARID4B, ARL6IP5, ARMC10, ARMCX3, ARNT, ARV1, ASF1B, ASIC2, ASPH, ASPNAT, ATAD3A, ATAD3B, ATAD3C, ATF6, ATF6B, ATL1, ATL2, ATL3, ATP13A1, ATP1A1,
ATP1A2, ATP1A3, ATP2A3, ATP2C2, ATP5PD, ATP6AP1, ATP6AP2, ATP6V0A2, ATP6V1F, AUP1, B3GALT6, BAG4, BAG5, BAG6, BAX, BBX, BCAP29, BCAP31, BCAS2, BCL2L13, BCOR, BCORL1, BEND3, BET1, BET1L,
BLM, BLZF1, BNIP1, BNIP3, BOD1L1, BPTF, BRD2, BRD4, BRD8, BRIP1, BSDC1, BSG, BUD13, C1QBP, CACHD1, CACUL1, CADM1, CALU, CAMLG, CANT1, CANX, CARMIL3, CARS2, CC2D1B, CCDC174,
CCDC47, CCDC51, CCDC80, CCNA2, CCNB1, CCNB2, CCNT1, CCPG1, CD320, CDC37, CDC42EP1, CDC73, CDCA2, CDCA3, CDCA8, CDH2, CDK13, CDK5RAP3, CDKAL1, CDKN2AIP, CDON, CENPH, CENPN, CERS1, CERS2,
CERS6, CETN2, CFDP1, CHAMP1, CHCHD3, CHCHD6, CHM, CHML, CHMP2B, CHMP4B, CHMP4BP1, CHMP7, CHP1, CISD2, CKAP4, CLCC1, CLGN, CLINT1, CLK2, CLPTM1, CLPTM1L, CLSPN, CMTR1, CNNM3, CNST,
COA3, COG3, COLEC12, COMTD1, COPB2, COPZ1, COQ3, COX11, COX4I1, COX5B, COX7A2L, CPD, CPLX1, CPSF4, CREB3L2, CREBBP, CSNK2B, CSRP2, CSTF2, CSTF2T, CTAGE1, CTAGE15, CTAGE4, CTAGE6, CTAGE8,
CTAGE9, CUEDC2, CUX1, CWC27, CWF19L2, CXADR, CYB5A, CYB5B, CYP51A1, DAG1, DCAF8, DDRGK1, DDX42, DGCR2, DGKE, DHCR7, DHRS1, DHRS13, DHRS7, DHX38, DIDO1, DNAH17, DNAJB12, DNAJB14, DNAJC1,
DNAJC12, DNAJC14, DNAJC16, DNAJC18, DNAJC19, DNAJC25, DNAJC25-GNG10, DNAJC8, DNAJC9, DNM1L, DNTTIP2, DPY19L3, DSC2, DSC3, DYNC1LI2, ECE1, EDF1, EHBP1, EHBP1L1, EHD1, EI24, EIF2AK3, ELOA, ELOVL1, ELOVL5,
EMC1, EMC2, EMC3, EMC4, EMC7, EMC8, EMD, ENDOD1, ENSA, ENTREP3, EPHB4, EPHX1, ERGIC3, ERH, ERLEC1, ERN1, ERO1A, ESF1, ESS2, ESYT1, ESYT2, ETFA, ETFB, EXD2, EXO1,
EXOSC10, EXOSC4, EXOSC8, EXT2, FADS1, FADS2, FAF2, FAM114A2, FAM171B, FAM177A1, FAM219A, FAM50A, FAT1, FBXL20, FBXW11, FECH, FER, FHL1, FKBP7, FKBP8, FLVCR1, FNDC3A, FNDC3B, FPGT-TNNI3K, FRAS1,
FUBP1, FUNDC2, FURIN, FZD6, GALNT2, GALNT7, GANAB, GATAD2B, GBE1, GCC1, GGCX, GGT7, GINM1, GJA1, GLCE, GLG1, GLO1, GMEB2, GOLGA4, GOLGA5, GOLPH3L, GOPC, GORAB, GORASP2, GOSR1,
GOSR2, GPAA1, GPAT4, GPATCH11, GPATCH4, GPATCH8, GPC6, GPHRA, GPHRB, GPKOW, GPR107, GPR108, GPR180, GPS2, GRAMD1A, GRAMD1B, GRAMD4, GRK2, GRSF1, GSAP, GTF2A1, GTF2F1, GTF2F2, GTF2I, GTPBP3,
GUCY1B1, HACD2, HAUS1, HAX1, HCFC1, HCFC2, HDGF, HDGFL2, HEBP1, HELLS, HERPUD1, HEXIM1, HK2, HK3, HLA-DQB1, HLA-DQB2, HM13, HMCES, HMGCR, HMOX1, HMOX2, HNRNPA1, HNRNPA1L2, HNRNPA1L3, HOXB9,
HSF2, HSPA13, HSPA2, HSPA9, HSPE1, HTATSF1, IFNGR1, IGF1R, IGF2R, IK, IKBIP, IL17RA, IL6ST, ILKAP, IMMT, INCENP, INF2, INTS12, INTS13, IP6K1, ISCU, ISY1, ISY1-RAB43, ITGA2, ITGA6,
ITGAV, ITGB1, ITGB5, ITM2C, ITPR1, ITPR2, ITPR3, ITPRIP, ITPRIPL1, JAG2, JPH1, JPT1, JUN, KAT7, KDSR, KGD4, KHSRP, KIAA0319L, KIAA1143, KIF4A, KIF4B, KIFAP3, KNOP1, KTN1, L3MBTL2,
LAMB2, LAMC1, LASP1, LBR, LEMD3, LETM1, LIFR, LIMD2, LIN54, LIN9, LMAN1, LMAN2L, LMNA, LMNB1, LMNB2, LPCAT4, LRATD2, LRCH4, LRIG1, LRIG2, LRP1, LRP5, LRP6, LRPAP1, LRRC57,
LRRC59, LRRC8A, LRRC8D, LRSAM1, LSG1, LSR, LYSMD3, LZIC, LZTS2, MACO1, MAGOHB, MAGT1, MAN1A2, MAPRE1, MARCKS, MARCKSL1, MAVS, MAX, MAZ, MB21D2, MBD3, MBOAT2, MBOAT7, MBTPS1, MCAM,
MCL1, MCM10, MDC1, ME2, MEAK7, MECOM, MED15, MED17, MED28, MESD, METTL2A, METTL2B, MFF, MGME1, MGRN1, MIA2, MIA3, MICAL2, MID1IP1, MIEF1, MIEF2, MIGA1, MIGA2, MIS18A, MKI67,
MKLN1, MLEC, MLF1, MMGT1, MNAT1, MND1, MOSPD2, MPP1, MPZL1, MRPL24, MRPL30, MRPL43, MRPL44, MRPS10, MRPS14, MRPS23, MRPS24, MRPS30, MRPS31, MRPS35, MRPS7, MRPS9, MRS2, MSL3, MSRB2,
MTARC1, MTCL3, MTDH, MTFR1, MTFR1L, MTFR2, MTHFD2, MTMR2, MTX1, MTX3, MXRA7, NAA50, NAB1, NAPG, NCK1, NCOR1, NCOR2, NDC1, NDRG3, NDUFA12, NDUFA8, NDUFA9, NDUFAF1, NDUFAF2, NDUFAF4,
NDUFAF7, NDUFB10, NDUFB11, NDUFB3, NDUFB8, NDUFB9, NDUFS1, NDUFS8, NDUFV3, NECAP2, NELFA, NELFE, NENF, NFRKB, NFXL1, NGLY1, NME1-NME2, NME2, NME2P1, NOL8, NOP53, NOPCHAP1, NOSIP, NOTCH2, NOTCH3,
NPAT, NPLOC4, NPTN, NSD1, NSD3, NSFL1C, NSMCE2, NSRP1, NUCB2, NUDCD2, NUP153, NUP155, NUP210, NUP35, NUP42, NUP50, NUP98, NUS1, OCIAD1, OCLN, ODR4, OS9, OSBP, OSBPL10, OSBPL11,
OSBPL2, OSBPL5, OSBPL6, OSBPL8, OSBPL9, OXA1L, OXR1, P3H4, PALD1, PANX1, PAPOLG, PARK7, PARP16, PBXIP1, PCDH7, PCDH9, PCF11, PCGF6, PCNP, PCYOX1, PCYT1A, PDCD5, PDCL, PDE3B, PDLIM3,
PDXDC1, PDXDC2P, PDZD8, PEX1, PEX11B, PEX13, PEX19, PEX3, PGRMC1, PGRMC2, PHF10, PHF23, PHF3, PIEZO1, PIGK, PIGN, PIGO, PIGS, PINX1, PKD2, PKMYT1, PLD3, PLEKHA3, PLEKHA8, PLEKHA8P1,
PLXNA1, PMF1, PMF1-BGLAP, PNKP, PNPLA6, PNPLA8, PNPT1, PODXL2, POLR3F, POM121, POM121B, POM121C, POMGNT1, POMK, POMT1, POP1, POP4, POP5, POR, PPHLN1, PPIL1, PPM1G, PPM1L, PPP1R10, PPP1R2,
PPP1R2B, PPP1R2P1, PPP4R3A, PPP4R3B, PPTC7, PRAF2, PRCC, PRDM16, PRDX4, PREB, PRKCA, PRKCD, PRKCE, PRKCH, PRKCQ, PRKD1, PRKD2, PRKD3, PRPF18, PRPF3, PRR11, PRR14, PRRG1, PSEN2, PSIP1,
PSME3, PSME3IP1, PTCD3, PTDSS1, PTDSS2, PTPMT1, PTPN1, PTPN2, PTPRU, QSER1, RAB10, RAB11B, RAB12, RAB14, RAB18, RAB1A, RAB21, RAB22A, RAB23, RAB24, RAB29, RAB33B, RAB34, RAB39B, RAB3B,
RAB3D, RAB3GAP1, RAB3GAP2, RAB4B, RAB6A, RAB6B, RAB6C, RAB6D, RAB7A, RAB8A, RAB8B, RAB9A, RABAC1, RABL3, RAC1, RAD18, RAE1, RAI1, RALB, RASSF1, RAVER1, RBBP6, RBM10, RBM12, RBM22,
RBM25, RBM41, RBM6, RCN1, RCN2, RDH10, RDH14, REEP2, REEP3, REEP4, REEP5, REEP6, RER1, RETREG2, RETREG3, RETSAT, REV3L, RFT1, RHBDD3, RHEB, RHOG, RHOT2, RING1, RINT1, RMDN3,
RNF113A, RNF141, RNF157, RNF169, RNF185, RNF2, RNF40, RNF5, RPA3, RPP38, RPRD2, RPS5, RRBP1, RRP1B, RSBN1L, RTF1, RTN1, RTN3, RTN4, RUNDC1, RUSF1, SAFB, SAFB2, SALL1, SAP30BP,
SAR1A, SAR1B, SARAF, SART1, SART3, SATB1, SCAF11, SCAF8, SCAMP1, SCAMP2, SCAMP4, SCAP, SCARB1, SCARF2, SCD, SCFD1, SCNM1, SCO1, SCYL1, SCYL3, SDE2, SDF4, SDHA, SDHB, SEC11A,
SEC13, SEC16A, SEC22B, SEC23A, SEC23B, SEC23IP, SEC24A, SEC24B, SEC24C, SEC62, SEC63, SEL1L, SELENOS, SENP1, SENP2, SF1, SF3A1, SF3A3, SF3B1, SF3B2, SF3B5, SF3B6, SFT2D3, SGPL1, SGTA,
SH3GLB1, SH3GLB2, SHB, SHMT2, SHROOM1, SIKE1, SIL1, SIRT2, SLC12A2, SLC12A6, SLC19A1, SLC25A46, SLC26A6, SLC27A3, SLC27A4, SLC30A5, SLC30A6, SLC30A9, SLC33A1, SLC35E1, SLC35F5, SLC35F6, SLC39A10, SLC39A11, SLC39A14,
SLC39A7, SLC3A2, SLC4A1AP, SLC4A2, SLC6A15, SLC7A1, SLU7, SMIM19, SMNDC1, SMOC1, SNAP29, SNAP47, SNCA, SNCB, SNF8, SNRPD2, SNW1, SNX12, SNX3, SOAT1, SPAG1, SPAG7, SPART, SPAST, SPCS1,
SPCS2, SPCS3, SPDL1, SPECC1, SPG21, SPINT2, SQLE, SQSTM1, SRA1, SRC, SREBF2, SRFBP1, SRP54, SRPRA, SRPRB, SSR1, SSR3, ST7, STEEP1, STIM1, STIM2, STMN1, STMN3, STOM, STRBP,
STT3B, STX16, STX17, STX18, STX4, STX5, STX6, STX7, STX8, STXBP5, SUCO, SUGP1, SUGP2, SUMF2, SUN1, SUN2, SUPT4H1, SUPT7L, SURF4, SV2A, SYAP1, SYMPK, SYNE1, SYNE3, SYNM,
TACC1, TACO1, TAF4, TAF6, TAF9B, TAGLN2, TAOK2, TAP1, TAPT1, TAX1BP1, TBC1D20, TBC1D22A, TBC1D22B, TBL2, TBX1, TCEA1, TCERG1, TCF12, TCHP, TCOF1, TDRKH, TECR, TET1, TEX264, TFAM,
TGFBR1, THRAP3, TIMM17A, TIMM44, TJAP1, TLK2, TMC7, TMCC1, TMCO1, TMED8, TMED9, TMEM109, TMEM115, TMEM120A, TMEM120B, TMEM131, TMEM131L, TMEM161A, TMEM201, TMEM209, TMEM214, TMEM237, TMEM245, TMEM39A, TMEM87A,
TMEM9, TMF1, TMPO, TMSB10, TMTC2, TMTC3, TMX1, TMX2, TMX3, TNFAIP3, TNNI3K, TOMM20, TOMM22, TOMM70, TOR1AIP1, TOR1AIP2, TOX4, TP53I11, TPD52L2, TRABD, TRAM1, TRDMT1, TRIM13, TRIM24, TRIM26,
TRIM28, TRIM32, TRIM33, TRIP11, TRPS1, TSPAN10, TTC13, TTC17, TXK, TXN, TXNL1, TYW1, TYW1B, UBAC2, UBE2C, UBE2J1, UBE2J2, UBE2L3, UBE2L5, UBE2M, UBE2V2, UBE4A, UBL4A, UBXN4, UBXN8,
UFSP2, UGGT1, UGT8, UIMC1, UQCRB, USE1, USP1, USP20, USP30, USP32, USP33, USP6, USP7, UTP14A, UTP14C, VAPA, VAPB, VAT1, VBP1, VCP, VEZT, VGLL4, VIPAS39, VKORC1, VKORC1L1,
VMA12, VMA22, VMP1, VPS33B, VRK2, VTI1A, VTI1B, WAPL, WDFY1, WDHD1, WDR20, WDR41, WDR70, WIZ, WLS, WRNIP1, WWOX, YEATS4, YIF1A, YIPF3, YIPF4, YKT6, YLPM1, YME1L1, ZBTB10,
ZBTB21, ZBTB33, ZC3H11A, ZC3H11B, ZC3H14, ZC3H3, ZC3H4, ZC3HAV1, ZDBF2, ZDHHC13, ZDHHC18, ZDHHC20, ZDHHC7, ZFAND5, ZFP91, ZFPL1, ZFYVE27, ZKSCAN7, ZMAT2, ZMPSTE24, ZMYM4, ZNF106, ZNF148, ZNF189, ZNF24,
ZNF281, ZNF3, ZNF318, ZNF503, ZNF512B, ZNF516, ZNF536, ZNF569, ZNF629, ZNF638, ZNF687, ZNF703, ZNF8, ZNF852, ZRANB2, ZSCAN2, ZSCAN20, ZZZ3

Study: PMC6126969
